Organism: Homo sapiens
Source: Harmonizome dataset GWASdb SNP-Phenotype Associations
Set type: phenotype
Association: gene-phenotype associations by manual GWAS curation
Measurement: genetic association by data aggregation from genome-wide association and other genetic association studies

Genes (45):
- HLA-DPB1 (major histocompatibility complex, class II, DP beta 1)
- NAB1 (NGFI-A binding protein 1)
- IL12RB2 (interleukin 12 receptor subunit beta 2)
- TNPO3 (transportin 3)
- TNFSF15 (TNF superfamily member 15)
- SPIB (Spi-B transcription factor)
- RPL3 (ribosomal protein L3)
- CLEC16A (C-type lectin domain containing 16A)
- EXOC3L4 (exocyst complex component 3 like 4)
- RAD51B (RAD51 paralog B)
- TNFSF8 (TNF superfamily member 8)
- TIMMDC1 (translocase of inner mitochondrial membrane domain containing 1)
- TSBP1 (testis expressed basic protein 1)
- RPS6KA4 (ribosomal protein S6 kinase A4)
- ARHGAP31 (Rho GTPase activating protein 31)
- TMEM39A (transmembrane protein 39A)
- IL7R (interleukin 7 receptor)
- TNFRSF1A (TNF receptor superfamily member 1A)
- IKZF3 (IKAROS family zinc finger 3)
- DENND1B (DENN domain containing 1B)
- PRDM16 (PR/SET domain 16)
- PLCL2 (phospholipase C like 2)
- MED1 (mediator complex subunit 1)
- PRICKLE1 (prickle planar cell polarity protein 1)
- COL17A1 (collagen type XVII alpha 1 chain)
- ELMO1 (engulfment and cell motility 1)
- TP63 (tumor protein p63)
- CDK12 (cyclin dependent kinase 12)
- SDK1 (sidekick cell adhesion molecule 1)
- PLCB1 (phospholipase C beta 1)
- FBXL20 (F-box and leucine rich repeat protein 20)
- SLC17A8 (solute carrier family 17 member 8)
- PAX3 (paired box 3)
- GRIK1 (glutamate ionotropic receptor kainate type subunit 1)
- CNTN5 (contactin 5)
- GLI3 (GLI family zinc finger 3)
- MANBA (mannosidase beta)
- STAT4 (signal transducer and activator of transcription 4)
- CCDC88B (coiled-coil and HOOK domain protein 88B)
- LBH (LBH regulator of Wnt signaling pathway)
- HECTD4 (HECT domain E3 ubiquitin protein ligase 4)
- HNRNPK (heterogeneous nuclear ribonucleoprotein K)
- MACIR (macrophage immunometabolism regulator)
- MAPT (microtubule associated protein tau)
- COLEC12 (collectin subfamily member 12)

Gene set: biliary cirrhosis
liver damage to parenchymal cells due to obstruction of bile flow in the bile ducts (Mammalian Phenotype Ontology, MP_0003256)
Link: http://jjwanglab.org/gwasdb/gwasdb2/gwasdb2/go_trait/HP:0002613
